Organism: Drosophila melanogaster
Source: FlyBase gene groups

Members (42):
- ADD1 (ADD domain-containing protein 1)
- BEAF-32 (Boundary element-associated factor of 32kD)
- brwl (brickwall)
- CG10209 (uncharacterized protein)
- CG10904 (uncharacterized protein)
- CG10949 (uncharacterized protein)
- CG11504 (uncharacterized protein)
- CG11723 (uncharacterized protein)
- CG12155 (uncharacterized protein)
- CG12609 (uncharacterized protein)
- CG12768 (uncharacterized protein)
- CG13204 (uncharacterized protein)
- CG15601 (uncharacterized protein)
- CG30403 (uncharacterized protein)
- CG31627 (uncharacterized protein)
- CG3163 (uncharacterized protein)
- CG33017 (uncharacterized protein)
- CG34149 (uncharacterized protein)
- CG3919 (uncharacterized protein)
- CG4404 (uncharacterized protein)
- CG45071 (uncharacterized protein)
- CG5180 (uncharacterized protein)
- CG5953 (uncharacterized protein)
- CG6163 (uncharacterized protein)
- CG6276 (uncharacterized protein)
- CG6683 (uncharacterized protein)
- CG7745 (uncharacterized protein)
- CG8119 (uncharacterized protein)
- CG8281 (uncharacterized protein)
- CG8765 (uncharacterized protein)
- CG9948 (uncharacterized protein)
- Coop (Corepressor of Pangolin)
- Dyro (Dpt-YFP repressor by overexpression)
- Hmr (Hybrid male rescue)
- hng1 (hinge1)
- hng2 (hinge2)
- hng3 (hinge3)
- jigr1 (jing interacting gene regulatory 1)
- Lhr (Lethal hybrid rescue)
- Mes2 (Mesoderm-expressed 2)
- Ravus (ravus)
- Su(var)3-7 (Suppressor of variegation 3-7)

Gene group: Madf-bess domain transcription regulators (MADF-BESS-TR)
Identifier: FBgg0000757
Parent terms: subgroup of Madf-bess domain proteins (MADF-BESS)
